Compound: CINNARIZINE
Species: Homo sapiens
Database: Probes & Drugs

Targets (49):
- ABCB11 (ATP binding cassette subfamily B member 11): biochemical pActivity 4.8; cellular pActivity 4.8
- ADORA3 (adenosine A3 receptor): biochemical pActivity 4.99
- ADRA1A (adrenoceptor alpha 1A): biochemical pActivity 5.54; cellular pActivity 5.25
- ADRA1B (adrenoceptor alpha 1B): biochemical pActivity 6.17
- ADRA1D (adrenoceptor alpha 1D): cellular pActivity 6.08
- ADRA2A (adrenoceptor alpha 2A): biochemical pActivity 5.74; cellular pActivity 6.56
- ADRA2B (adrenoceptor alpha 2B): biochemical pActivity 4.57; cellular pActivity 5.82
- ADRA2C (adrenoceptor alpha 2C): biochemical pActivity 4.8; cellular pActivity 6.6
- ALDH1A1 (aldehyde dehydrogenase 1 family member A1): biochemical pActivity 4.6
- CACNA1C (calcium voltage-gated channel subunit alpha1 C): blocker; drug target
- CACNA1D (calcium voltage-gated channel subunit alpha1 D): blocker; drug target
- CACNA1F (calcium voltage-gated channel subunit alpha1 F): blocker; drug target
- CACNA1G (calcium voltage-gated channel subunit alpha1 G): inhibitor
- CACNA1H (calcium voltage-gated channel subunit alpha1 H): inhibitor
- CACNA1I (calcium voltage-gated channel subunit alpha1 I): inhibitor
- CACNA1S (calcium voltage-gated channel subunit alpha1 S): blocker; drug target
- CHRM1 (cholinergic receptor muscarinic 1): biochemical pActivity 5.52; cellular pActivity 5.6
- CHRM2 (cholinergic receptor muscarinic 2): biochemical pActivity 5.61
- CHRM3 (cholinergic receptor muscarinic 3): cellular pActivity 6.46
- CHRM4 (cholinergic receptor muscarinic 4): cellular pActivity 5.86
- CHRM5 (cholinergic receptor muscarinic 5): cellular pActivity 6.19
- CYP3A4 (cytochrome P450 family 3 subfamily A member 4): biochemical pActivity 5.5
- DRD1 (dopamine receptor D1): biochemical pActivity 5.69
- DRD2 (dopamine receptor D2): other, antagonist; biochemical pActivity 4.82; cellular pActivity 6.35
- DRD3 (dopamine receptor D3): biochemical pActivity 5.85; cellular pActivity 6.84
- DRD5 (dopamine receptor D5): binding agent
- GAA (alpha glucosidase): biochemical pActivity 4.95
- GMNN (geminin DNA replication inhibitor): biochemical pActivity 4.5
- HIF1A (hypoxia inducible factor 1 subunit alpha): biochemical pActivity 4.9
- HRH1 (histamine receptor H1): antagonist; biochemical pActivity 6.48; cellular pActivity 7.6; drug target
- HTR1A (5-hydroxytryptamine receptor 1A): biochemical pActivity 6.22; cellular pActivity 6.08
- HTR2A (5-hydroxytryptamine receptor 2A): cellular pActivity 6.72
- HTR2B (5-hydroxytryptamine receptor 2B): cellular pActivity 6.24
- KCNH2 (potassium voltage-gated channel subfamily H member 2): biochemical pActivity 6.72
- LMNA (lamin A/C): biochemical pActivity 8.3
- MAPK1 (mitogen-activated protein kinase 1): biochemical pActivity 4.58
- NFO: biochemical pActivity 5.75
- NPSR1 (neuropeptide S receptor 1): biochemical pActivity 4.7
- OPRD1 (opioid receptor delta 1): biochemical pActivity 4.62
- OPRK1 (opioid receptor kappa 1): biochemical pActivity 4.88
- OPRM1 (opioid receptor mu 1): biochemical pActivity 5.32; cellular pActivity 5.84
- PDE3A (phosphodiesterase 3A): biochemical pActivity 4.62
- SCN1A (sodium voltage-gated channel alpha subunit 1): biochemical pActivity 6.36
- SCN2A (sodium voltage-gated channel alpha subunit 2): biochemical pActivity 6.36
- SCN3A (sodium voltage-gated channel alpha subunit 3): biochemical pActivity 6.36
- SIGMAR1 (sigma receptor chaperone 1): cellular pActivity 7.58
- SLC6A2 (solute carrier family 6 member 2): biochemical pActivity 5.4; cellular pActivity 5.55
- SLC6A3 (solute carrier family 6 member 3): biochemical pActivity 5.68; cellular pActivity 5.84
- SLC6A4 (solute carrier family 6 member 4): biochemical pActivity 5.49; cellular pActivity 6.1
